microRNA set: TRAPPC9
Species: Homo sapiens
Database: miEAA, miRTarBase mature

microRNAs (6):
hsa-miR-30e-5p hsa-miR-6873-5p hsa-miR-196a-5p hsa-miR-583 hsa-miR-3126-5p hsa-miR-6875-5p
